Organism: Mus musculus
Source: miEAA, miRWalk GO mature

microRNAs (48):
- mmu-miR-34b-5p
- mmu-miR-1a-3p
- mmu-miR-184-3p
- mmu-miR-362-5p
- mmu-miR-135a-5p
- mmu-miR-503-5p
- mmu-miR-149-5p
- mmu-miR-181a-1-3p
- mmu-miR-150-5p
- mmu-miR-145a-5p
- mmu-miR-122-5p
- mmu-miR-7b-5p
- mmu-miR-16-5p
- mmu-miR-136-5p
- mmu-miR-194-5p
- mmu-miR-19b-3p
- mmu-miR-34a-5p
- mmu-miR-124-3p
- mmu-miR-146a-5p
- mmu-miR-425-5p
- mmu-miR-30e-5p
- mmu-let-7b-5p
- mmu-miR-335-5p
- mmu-miR-15a-5p
- mmu-miR-23b-3p
- mmu-miR-26a-5p
- mmu-miR-24-3p
- mmu-miR-497a-5p
- mmu-mir-29a
- mmu-miR-18a-5p
- mmu-miR-449a-5p
- mmu-miR-31-5p
- mmu-miR-301b-3p
- mmu-miR-181a-5p
- mmu-miR-140-5p
- mmu-miR-470-5p
- mmu-miR-297a-5p
- mmu-miR-27b-3p
- mmu-miR-195a-5p
- mmu-miR-455-3p
- mmu-miR-324-3p
- mmu-miR-340-5p
- mmu-miR-34c-5p
- mmu-miR-9-5p
- mmu-miR-210-3p
- mmu-miR-541-5p
- mmu-miR-223-3p
- mmu-miR-17-5p

microRNA set: GO0031625 ubiquitin protein ligase binding
